cytochrome-b5 reductase activity, acting on NADH
Rattus norvegicus, Gene Ontology annotations

Catalysis of the reaction: 2 Fe(III)-[cytochrome b5] + NADH = 2 Fe(II)-[cytochrome b5] + NAD+ + H+.

Identifier: GO:0090524
Parent terms: is a cytochrome-b5 reductase activity, acting on NAD(P)H
Aspect: molecular function
Evidence codes: EXP inferred from experiment; IEA electronic annotation; ISO sequence orthology

Genes annotated directly (1):
- Cyb5r3 (cytochrome b5 reductase 3): enables, EXP PMID:11695905; EXP PMID:8812833; EXP PMID:8978818; IEA; 1 more

Genes annotated directly: enables, IEA (4):
- Cyb5r1 (cytochrome b5 reductase 1)
- Cyb5r2 (cytochrome b5 reductase 2)
- Cyb5r4 (cytochrome b5 reductase 4)
- Cyb5rl (cytochrome b5 reductase-like)
